Organism: Danio rerio
Source: Alliance of Genome Resources disease annotations
Evidence codes: IEA electronic annotation

Associated genes (16):
- bmi1a (BMI1 proto-oncogene, polycomb ring finger a): implicated via orthology, IEA based on BMI1 (Hsa)
- bmi1b (BMI1 proto-oncogene, polycomb ring finger b): implicated via orthology, IEA based on BMI1 (Hsa)
- ezh2 (enhancer of zeste 2 polycomb repressive complex 2 subunit): implicated via orthology, IEA based on EZH2 (Hsa)
- pax2a (paired box 2a): implicated via orthology, IEA based on PAX2 (Hsa)
- pax2b (paired box 2b): implicated via orthology, IEA based on PAX2 (Hsa)
- sall1a (spalt-like transcription factor 1a): implicated via orthology, IEA based on SALL1 (Hsa)
- sall1b (spalt-like transcription factor 1b): implicated via orthology, IEA based on SALL1 (Hsa)
- six2a (SIX homeobox 2a): implicated via orthology, IEA based on SIX2 (Hsa)
- six2b (SIX homeobox 2b): implicated via orthology, IEA based on SIX2 (Hsa)
- suz12a (SUZ12 polycomb repressive complex 2 subunit a): implicated via orthology, IEA based on SUZ12 (Hsa)
- suz12b (SUZ12 polycomb repressive complex 2 subunit b): implicated via orthology, IEA based on SUZ12 (Hsa)
- tek (TEK tyrosine kinase, endothelial): implicated via orthology, IEA based on TEK (Hsa)
- vegfaa (vascular endothelial growth factor Aa): implicated via orthology, IEA based on VEGFA (Hsa)
- vegfab (vascular endothelial growth factor Ab): implicated via orthology, IEA based on VEGFA (Hsa)
- wt1a (WT1 transcription factor a): implicated via orthology, IEA based on WT1 (Hsa)
- wt1b (WT1 transcription factor b): implicated via orthology, IEA based on WT1 (Hsa)

Disease: renal Wilms' tumor
Identifier: DOID:5176
Synonyms: kidney Wilms tumor; nonanaplastic renal Wilm's tumor; nonanaplastic renal Wilm's tumour; nonanaplastic renal Wilms tumor; renal Wilms' tumour
Parent terms: is a nephroblastoma
